Organism: Homo sapiens
Source: Enrichr library PFOCR Pathways 2023
Set type: genes read from a pathway figure of a published paper
Resource: https://pfocr.wikipathways.org/

Genes (19):
DIABLO TRADD DAXX ARHGDIB TBK1 SPTAN1 LMNA GAS2 XIAP TNF DFFA ROCK1 TANK BID HTRA2 LIMK1 FADD DFFB TRAF2

Set: PMC6057448 F7
Study: PMC6057448
